Set: MP_MICROVESICULAR_HEPATIC_STEATOSIS
Species: Mus musculus
Database: MSigDB 2026.2.Mm, Mammalian Phenotype Ontology
Description: a less common form of hepatic steatosis characterized by accumulation of multiple small lipid droplets giving the cytoplasm a foamy appearance without displacing the nucleus in affected hepatocytes; causes include tetracyclines, acute fatty liver of pregnancy, Reye's syndrome, and hepatitis C
Exact source: MP:0031116

Members (36):
Acad8, Sart1, Pex1, Bcs1l, Hmgcs2, Ptger4, Mthfr, Acadl, Agpat2, Adk, Cbs, Decr1, Acox1, Alms1, Pparg, Lepr, Txnip, Gstz1, Acadm, Hsd17b13, Pitpna, Fstl3, Iars1, Lactb2, Phyh,
Mc4r, Gt(ROSA)26Sor, Kif12, Ldlr, Bscl2, Hadha, Ahr, Cthrc1, Adcyap1, Gck, Wdr11
